Organism: Homo sapiens
Source: Harmonizome dataset GO Biological Process Annotations 2023
Set type: biological process
Association: gene-biological process associations from curated gene annotations
Measurement: association by literature curation

Genes (10):
- ABCG5 (ATP binding cassette subfamily G member 5)
- CD36 (CD36 molecule (CD36 blood group))
- AKR1C1 (aldo-keto reductase family 1 member C1)
- NPC1 (NPC intracellular cholesterol transporter 1)
- ABCG8 (ATP binding cassette subfamily G member 8)
- LIMA1 (LIM domain and actin binding 1)
- SOAT2 (sterol O-acyltransferase 2)
- CEL (carboxyl ester lipase)
- LDLR (low density lipoprotein receptor)
- NPC1L1 (NPC1 like intracellular cholesterol transporter 1)

Gene list: intestinal cholesterol absorption
Uptake of cholesterol into the blood by absorption from the small intestine. (Gene Ontology, GO_0030299)
Link: http://amigo.geneontology.org/amigo/term/GO_0030299
